Organism: Homo sapiens
Source: MSigDB 2026.2.Hs, Human Phenotype Ontology

Members (5):
HLA-B, HLA-DRB1, ALB, P4HA2, PTPN22

Set: HP_ELEVATED_CIRCULATING_ALPHA_GLOBULIN_CONCENTRATION
Elevated circulating alpha-globulin concentration. The concentration of alpha-globulin in the blood circulation is above the upper limit of normal. []
Exact source: HP:0005413
